Phenotype: Decreased T cell apoptosis
Species: Homo sapiens
Database: Human Phenotype Ontology gene annotations
Description: Abnormal decrease of apoptosis by peripheral blood T cells in an in vitro culture, compared to a healthy control sample. May be either spontaneous, induced by UV, X-ray, FasL or other agens. Commonly measured by surface expression of phosphatidyl serine labelled by Annexin V, but other methods such as staning of cleaved Caspases may be used by different laboratories.
Identifier: HP:0002731
Synonyms: Defective lymphocyte apoptosis
Parent terms: is a Abnormal T cell apoptosis
Child terms with annotated genes: Reduced CD95-induced lymphocyte apoptosis (1)

Genes with this phenotype in their diseases (4):
- CASP10 (caspase 10): autoimmune lymphoproliferative syndrome type 2A (OMIM:603909)
- FAS (Fas cell surface death receptor): autoimmune lymphoproliferative syndrome type 1 (OMIM:601859)
- FASLG (Fas ligand): autoimmune lymphoproliferative syndrome type 1 (OMIM:601859)
- NRAS (NRAS proto-oncogene, GTPase): autoimmune lymphoproliferative syndrome type 4 (OMIM:614470)

Further genes annotated to more specific terms (1):
- CASP8 (caspase 8)
